# NCIH2452-pleura

Organism: Homo sapiens
Source: Enrichr library Achilles fitness
Set type: genes whose shRNA knockdown changes the fitness of a cancer cell line more than in other lines
Resource: http://www.broadinstitute.org/achilles

Fitness increased (75):
MCHR1, RPS8, TXNL4A, GPX4, HNRNPH1, TCEA3, PPP4C, STARD8, PSMD7, PA2G4, FIP1L1, ITGA9, CRYBB2, FDPS, RPS10-NUDT3, SLC18B1, RPL7, RPA2, PRPF31, KDM1A, DNAJA3, ST6GALNAC6, ANKRD17, PDSS1, TACC3,
RBM25, CDC40, RPS10, SUB1, CSE1L, CWC22, TNK2, CWC15, SRSF3, NUP93, CYP17A1, MCM2, CHAF1A, AURKB, DDX19B, PARP10, DYNLL1, EEF1A1, SUMO2, SNRPC, SLC30A9, PLPP1, PLEKHG3, ACSL4, INSM2,
MMP28, NCBP2, SSRP1, BCAP29, MYBBP1A, OGDH, CYP24A1, CDH7, POLR2E, PSMB6, RPP40, PSMB5, SNRPD2, RAP1GDS1, CAD, CDK4, MRPL38, POLR2C, PAK1IP1, EIF3F, LONP1, BRSK2, SRSF1, PDCL3, DNMT1

Fitness decreased (63):
DCTN1, GRIA4, PAK2, PLSCR3, TCN2, GLIS1, AK8, TWNK, FZD3, GPS1, USP10, AOC2, SLC33A1, OGFOD1, C5, ANTXR2, TONSL, ATCAY, ITPKA, CHFR, SCN1B, HOXC8, GPR143, TPO, ZNF124,
YES1, BRCC3, SLC25A40, KHDRBS1, RIPK1, SCAF11, HNRNPH3, CENPN, STX6, MAP3K13, SOS2, HNRNPLL, CXCL2, PIGK, ZNF91, MAP3K8, CD79A, TMEM256-PLSCR3, ANPEP, RGL4, CSF1, MSANTD2, ANAPC2, ATP11A, UBQLN4,
ZNF672, ADH1B, FGD1, GUCY1A2, PAX8, AP3S1, BMPR2, LPAR3, APPBP2, BRF2, MS4A4A, QDPR, HTR2B
